# sensitive to butylated hydroxytoluene

Organism: Schizosaccharomyces pombe
Source: PomBase single-locus phenotype annotations

A phenotype observed in the vegetative growth phase of the life cycle in which cells show increased sensitivity to butylated hydroxytoluene (dibutylhydroxytoluene; BHT). Cells stop growing (and may die) at a concentration of butylated hydroxytoluene that allows wild type cells to grow.

Genes whose perturbation gives this phenotype (43):
- alg6 (glucosyltransferase Alg6): alg6delta (deletion, competitive growth assay) PMID:30647105
- arp42 (SWI/SNF and RSC complex subunit Arp42): arp42delta (deletion, competitive growth assay) PMID:30647105
- atp5 (F0-ATPase delta subunit atp5): atp5delta (deletion, competitive growth assay) PMID:30647105
- bst1 (GPI inositol deacylase): bst1delta (deletion, competitive growth assay) PMID:30647105
- cbp8 (protein Cbp8): cbp8delta (deletion, competitive growth assay) PMID:30647105
- csi2 (protein Csi2): csi2delta (deletion, competitive growth assay) PMID:30647105
- def1 (RNAPII degradation factor Def1): def1delta (deletion, competitive growth assay) PMID:30647105
- fta6 (protein Fta6): fta6delta (deletion, competitive growth assay) PMID:30647105
- fun14 (integral mitochondrial outer membrane (MOM) protein): fun14delta (deletion, competitive growth assay) PMID:30647105
- gcn5 (SAGA complex histone acetyltransferase catalytic subunit Gcn5): gcn5delta (deletion, competitive growth assay) PMID:30647105
- guf1 (GTPase GUF1): guf1delta (deletion, competitive growth assay) PMID:30647105
- gut2 (glycerol-3-phosphate dehydrogenase Gut2): gut2delta (deletion, competitive growth assay) PMID:30647105
- hht1 (histone H3 h3.1): hht1delta (deletion, competitive growth assay) PMID:30647105
- kin1 (MARK/PAR-1 kinase Kin1): kin1delta (deletion, competitive growth assay) PMID:30647105
- meu18 (protein meu18): meu18delta (deletion, competitive growth assay) PMID:30647105
- mug166 (protein mug166): mug166delta (deletion, competitive growth assay) PMID:30647105
- ngg1 (SAGA complex subunit Ngg1/Ada3): ngg1delta (deletion, competitive growth assay) PMID:30647105
- pgc1 (glycerophosphoryl diester phosphodiesterase): pgc1delta (deletion, competitive growth assay) PMID:30647105
- pof4 (putative elongin-A Pof4): pof4delta (deletion, competitive growth assay) PMID:30647105
- ppk29 (Ark1/Prk1 family protein kinase Ppk29): ppk29delta (deletion, competitive growth assay) PMID:30647105
- ppm1 (leucine carboxyl methyltransferase Ppm1): ppm1delta (deletion, competitive growth assay) PMID:30647105
- pst2 (Clr6 histone deacetylase complex subunit Pst2): pst2delta (deletion, competitive growth assay) PMID:30647105
- rgf2 (RhoGEF for Rho1 Rgf2): rgf2delta (deletion, competitive growth assay) PMID:30647105
- rps1001 (40S ribosomal protein eS10): rps1001delta (deletion, competitive growth assay) PMID:30647105
- rps1101 (40S ribosomal protein uS17): rps1101delta (deletion, competitive growth assay) PMID:30647105
- rrp14 (ribosome biogenesis protein Rrp14-N): rrp14delta (deletion, competitive growth assay) PMID:30647105
- set11 (ribosomal protein lysine methyltransferase Set11): set11delta (deletion, competitive growth assay) PMID:30647105
- sfp47 (SH3 domain-containing protein): sfp47delta (deletion, competitive growth assay) PMID:30647105
- ski3 (Ski complex TPR repeat subunit Ski3): ski3delta (deletion, competitive growth assay) PMID:30647105
- spo9 (ER farnesyl pyrophosphate synthetase Erg20): spo9delta (deletion, competitive growth assay) PMID:30647105
- SPOM_SPAC15A10.06 (CPA1 sodium ion/proton antiporter): nhx1delta (deletion, competitive growth assay) PMID:30647105
- SPOM_SPAC16E8.17C (succinate-CoA ligase alpha subunit): sca1delta (deletion, competitive growth assay) PMID:30647105
- SPOM_SPAC56E4.07 (N-acetyltransferase): SPAC56E4.07delta (deletion, competitive growth assay) PMID:30647105
- SPOM_SPAC8E11.10 (sorbose reductase): SPAC8E11.10delta (deletion, competitive growth assay) PMID:30647105
- SPOM_SPBC32F12.07C (MARCH family ubiquitin-protein ligase E3): SPBC32F12.07cdelta (deletion, competitive growth assay) PMID:30647105
- SPOM_SPBPJ4664.05 (uncharacterized protein): aig1delta (deletion, competitive growth assay) PMID:30647105
- svf2 (ER to Golgi ceramide transport protein, lipocalin superfamily Svf2): svf2delta (deletion, competitive growth assay) PMID:30647105
- swc2 (Swr1 complex histone chaperone module subunit Swc2): swc2delta (deletion, competitive growth assay) PMID:30647105
- swd3 (Set1C complex WD repeat protein Swd3): swd3delta (deletion, competitive growth assay) PMID:30647105
- tsn1 (translin): tsn1delta (deletion, competitive growth assay) PMID:30647105
- vps24 (ESCRT-III subunit protein VPS24): vps24delta (deletion, competitive growth assay) PMID:30647105
- vps25 (ESCRT-II subunit protein VPS25): vps25delta (deletion, competitive growth assay) PMID:30647105
- yaf9 (NuA4 and Swr1 complex YEATS family subunit Yaf9): yaf9delta (deletion, competitive growth assay) PMID:30647105

Identifier: FYPO:0006931
Synonyms: hypersensitive to butylated hydroxytoluene; sensitive to 2,6-di-tert-butyl-4-methylphenol; sensitive to BHT; sensitive to butylated hydroxytoluene during vegetative growth; sensitive to dibutylhydroxytoluene
Parent terms: is a increased sensitivity to chemical during vegetative growth
